Organism: Rattus norvegicus
Source: Gene Ontology annotations
Aspect: biological process
Evidence codes: ISO sequence orthology

Genes annotated directly (1):
- Septin2 (septin 2): acts upstream of or within, ISO

Further genes annotated to more specific terms (8):
Arhgef11, Arl6ip1, Arl6ip5, Itgb1, Per2, Psen1, Slc17a8, Tnf

GO term: regulation of L-glutamate import across plasma membrane
Any process that modulates the frequency, rate or extent of L-glutamate import into a cell.
Identifier: GO:0002036
Synonyms: regulation of L-glutamate uptake
Parent terms: is a regulation of amino acid import across plasma membrane; is a regulation of organic acid transport
Regulates: regulates L-glutamate import across plasma membrane
Child terms with annotated genes: negative regulation of L-glutamate import across plasma membrane (2); positive regulation of L-glutamate import across plasma membrane (5); regulation of glutamate uptake involved in transmission of nerve impulse (3)
